microRNA set: oxidoreductase activity (GO:0016491)
Species: Homo sapiens
Database: miEAA, GO Annotations indirect mature

microRNAs (939):
hsa-miR-3133, hsa-miR-302b-5p, hsa-miR-744-3p, hsa-miR-3679-3p, hsa-miR-191-5p, hsa-miR-544b, hsa-miR-4676-3p, hsa-miR-1269a, hsa-miR-6847-5p, hsa-miR-4747-5p, hsa-miR-548ah-5p, hsa-miR-766-3p, hsa-miR-6823-5p, hsa-miR-616-5p, hsa-miR-5001-3p, hsa-miR-8079, hsa-miR-5571-5p, hsa-miR-5195-3p, hsa-miR-1245a, hsa-miR-6795-5p, hsa-miR-3973, hsa-miR-6811-3p, hsa-miR-3120-5p, hsa-miR-2276-3p, hsa-miR-5009-5p,
hsa-miR-548an, hsa-miR-6793-3p, hsa-miR-302d-5p, hsa-miR-23a-3p, hsa-miR-518f-5p, hsa-miR-520c-5p, hsa-miR-6718-5p, hsa-miR-1269b, hsa-miR-4257, hsa-miR-1321, hsa-miR-3184-5p, hsa-miR-3689d, hsa-miR-6749-3p, hsa-miR-197-5p, hsa-miR-6730-5p, hsa-miR-335-5p, hsa-miR-4756-5p, hsa-miR-504-3p, hsa-miR-4433a-3p, hsa-miR-5683, hsa-miR-106b-5p, hsa-miR-526a-5p, hsa-miR-6812-3p, hsa-miR-935, hsa-miR-4695-3p,
hsa-miR-425-5p, hsa-miR-15b-5p, hsa-miR-1301-5p, hsa-miR-17-5p, hsa-miR-6856-5p, hsa-miR-1275, hsa-miR-1304-3p, hsa-miR-4649-3p, hsa-miR-6754-3p, hsa-miR-4715-3p, hsa-miR-4439, hsa-miR-29a-3p, hsa-miR-593-3p, hsa-miR-30a-3p, hsa-miR-6502-3p, hsa-miR-6785-5p, hsa-let-7a-5p, hsa-miR-8485, hsa-miR-146a-5p, hsa-miR-6787-3p, hsa-miR-579-3p, hsa-miR-7151-3p, hsa-miR-637, hsa-miR-450a-1-3p, hsa-miR-3908,
hsa-miR-99a-5p, hsa-miR-939-3p, hsa-miR-3192-3p, hsa-miR-4326, hsa-miR-6821-5p, hsa-miR-507, hsa-miR-4638-3p, hsa-miR-3662, hsa-miR-448, hsa-miR-3912-5p, hsa-miR-7109-5p, hsa-miR-145-5p, hsa-miR-2115-5p, hsa-miR-4667-3p, hsa-miR-3177-5p, hsa-miR-5004-5p, hsa-miR-3155a, hsa-miR-6165, hsa-miR-3158-5p, hsa-miR-203a-3p, hsa-miR-193b-3p, hsa-miR-18a-5p, hsa-miR-7153-5p, hsa-miR-320b, hsa-miR-4258,
hsa-miR-6737-5p, hsa-miR-6834-5p, hsa-miR-6751-3p, hsa-miR-6729-3p, hsa-miR-34b-3p, hsa-miR-3127-5p, hsa-miR-3163, hsa-miR-142-3p, hsa-miR-3944-5p, hsa-miR-6857-3p, hsa-miR-633, hsa-miR-6832-5p, hsa-miR-577, hsa-miR-500a-5p, hsa-miR-4664-5p, hsa-miR-4693-5p, hsa-miR-373-3p, hsa-miR-6862-5p, hsa-miR-1911-3p, hsa-miR-369-3p, hsa-miR-6090, hsa-miR-181b-2-3p, hsa-miR-7845-5p, hsa-miR-219b-3p, hsa-miR-6848-3p,
hsa-miR-3132, hsa-miR-6754-5p, hsa-miR-5572, hsa-miR-484, hsa-miR-3160-3p, hsa-miR-23c, hsa-miR-548p, hsa-miR-4251, hsa-miR-6502-5p, hsa-miR-3188, hsa-miR-3688-3p, hsa-miR-646, hsa-miR-576-3p, hsa-miR-520g-3p, hsa-miR-6796-3p, hsa-miR-889-3p, hsa-miR-6811-5p, hsa-miR-4709-5p, hsa-miR-331-5p, hsa-miR-511-5p, hsa-miR-532-5p, hsa-miR-4699-5p, hsa-miR-4279, hsa-miR-6728-3p, hsa-miR-6501-5p,
hsa-miR-605-5p, hsa-miR-6765-3p, hsa-miR-4429, hsa-miR-8082, hsa-miR-4728-5p, hsa-miR-6760-3p, hsa-miR-181d-5p, hsa-miR-3120-3p, hsa-miR-3612, hsa-miR-708-5p, hsa-miR-7110-5p, hsa-miR-6727-3p, hsa-miR-3180-5p, hsa-miR-3689b-3p, hsa-miR-4739, hsa-miR-664a-3p, hsa-miR-1-3p, hsa-miR-6780a-5p, hsa-miR-4668-5p, hsa-miR-449b-3p, hsa-miR-17-3p, hsa-miR-4438, hsa-miR-181a-5p, hsa-miR-103b, hsa-miR-8087,
hsa-miR-5194, hsa-miR-296-3p, hsa-miR-1185-2-3p, hsa-miR-128-3p, hsa-miR-664b-3p, hsa-miR-4329, hsa-miR-19a-3p, hsa-miR-129-5p, hsa-miR-6781-3p, hsa-miR-941, hsa-miR-6131, hsa-miR-2682-3p, hsa-miR-7155-5p, hsa-miR-4647, hsa-miR-4746-3p, hsa-miR-4492, hsa-miR-526b-3p, hsa-miR-924, hsa-miR-6827-3p, hsa-miR-4500, hsa-miR-1277-5p, hsa-miR-4698, hsa-miR-1185-1-3p, hsa-miR-3681-3p, hsa-let-7e-5p,
hsa-miR-3916, hsa-miR-4483, hsa-miR-3919, hsa-miR-4447, hsa-miR-432-5p, hsa-miR-6824-5p, hsa-miR-548aw, hsa-miR-658, hsa-miR-125b-5p, hsa-miR-4766-5p, hsa-miR-4722-3p, hsa-miR-3672, hsa-miR-6870-5p, hsa-miR-4762-3p, hsa-miR-612, hsa-miR-6855-5p, hsa-miR-367-5p, hsa-miR-3117-5p, hsa-miR-4284, hsa-miR-1208, hsa-miR-944, hsa-miR-25-3p, hsa-miR-4498, hsa-miR-544a, hsa-miR-3136-5p,
hsa-miR-140-3p, hsa-miR-6715b-3p, hsa-miR-642a-5p, hsa-miR-744-5p, hsa-miR-6513-5p, hsa-miR-423-5p, hsa-miR-1972, hsa-miR-181c-5p, hsa-miR-1270, hsa-miR-4426, hsa-miR-6883-3p, hsa-miR-4525, hsa-miR-211-3p, hsa-miR-6810-3p, hsa-miR-6499-3p, hsa-miR-3649, hsa-miR-6807-5p, hsa-miR-4288, hsa-miR-130b-3p, hsa-miR-141-3p, hsa-miR-4793-5p, hsa-miR-379-5p, hsa-miR-3187-5p, hsa-miR-3125, hsa-miR-4306,
hsa-miR-5580-5p, hsa-miR-3692-3p, hsa-miR-3123, hsa-miR-551b-5p, hsa-miR-3941, hsa-miR-3667-3p, hsa-miR-93-3p, hsa-miR-18a-3p, hsa-miR-30a-5p, hsa-miR-371b-5p, hsa-miR-6740-5p, hsa-miR-557, hsa-miR-676-3p, hsa-miR-1205, hsa-miR-6888-3p, hsa-miR-4679, hsa-miR-450a-2-3p, hsa-miR-6805-3p, hsa-miR-92a-2-5p, hsa-miR-4685-5p, hsa-miR-1913, hsa-miR-5007-5p, hsa-miR-4432, hsa-miR-4639-3p, hsa-miR-4786-3p,
hsa-miR-6887-5p, hsa-miR-190a-5p, hsa-miR-3190-3p, hsa-miR-4777-5p, hsa-miR-15a-5p, hsa-miR-4293, hsa-miR-6756-5p, hsa-miR-143-3p, hsa-miR-4700-5p, hsa-miR-132-3p, hsa-miR-527, hsa-miR-6771-3p, hsa-miR-3609, hsa-miR-6505-3p, hsa-miR-4294, hsa-let-7f-5p, hsa-miR-4760-3p, hsa-miR-29a-5p, hsa-miR-550b-3p, hsa-miR-6893-5p, hsa-miR-498-5p, hsa-miR-4511, hsa-miR-1915-3p, hsa-miR-764, hsa-let-7g-5p,
hsa-miR-3920, hsa-miR-4660, hsa-miR-4680-5p, hsa-miR-27b-3p, hsa-miR-382-3p, hsa-miR-4789-5p, hsa-miR-4472, hsa-miR-520h, hsa-miR-3128, hsa-miR-4740-5p, hsa-miR-3194-3p, hsa-miR-6810-5p, hsa-miR-6888-5p, hsa-miR-6745, hsa-miR-24-3p, hsa-miR-578, hsa-miR-3661, hsa-miR-4291, hsa-miR-10a-5p, hsa-miR-4707-3p, hsa-miR-6751-5p, hsa-miR-3191-5p, hsa-miR-4701-5p, hsa-miR-610, hsa-miR-16-5p,
hsa-miR-105-5p, hsa-miR-1267, hsa-miR-660-3p, hsa-miR-4692, hsa-miR-4730, hsa-miR-887-5p, hsa-miR-198, hsa-miR-378a-5p, hsa-miR-5196-5p, hsa-miR-320c, hsa-miR-182-3p, hsa-miR-6511b-5p, hsa-miR-199a-3p, hsa-miR-188-3p, hsa-miR-597-5p, hsa-miR-452-5p, hsa-miR-3140-5p, hsa-miR-4517, hsa-miR-6786-3p, hsa-miR-10b-5p, hsa-miR-516b-3p, hsa-miR-363-3p, hsa-miR-6083, hsa-let-7c-5p, hsa-miR-6722-3p,
hsa-miR-153-5p, hsa-miR-7154-3p, hsa-miR-5590-3p, hsa-miR-4502, hsa-miR-6886-3p, hsa-miR-3690, hsa-miR-4433b-3p, hsa-miR-2909, hsa-miR-4477b, hsa-miR-6720-5p, hsa-miR-203b-5p, hsa-miR-373-5p, hsa-miR-518a-5p, hsa-miR-675-5p, hsa-miR-6081, hsa-miR-4637, hsa-miR-30c-2-3p, hsa-miR-3913-5p, hsa-miR-6847-3p, hsa-miR-26b-5p, hsa-miR-520a-5p, hsa-miR-3155b, hsa-miR-3191-3p, hsa-miR-3689c, hsa-miR-4446-5p,
hsa-miR-190a-3p, hsa-miR-5583-3p, hsa-miR-6833-3p, hsa-miR-548v, hsa-miR-8084, hsa-miR-6801-3p, hsa-miR-7977, hsa-miR-542-3p, hsa-miR-27a-3p, hsa-let-7i-5p, hsa-miR-6787-5p, hsa-miR-320a-3p, hsa-miR-3714, hsa-miR-199b-3p, hsa-miR-1245b-5p, hsa-miR-195-5p, hsa-miR-1292-3p, hsa-miR-3161, hsa-miR-676-5p, hsa-miR-5591-5p, hsa-miR-1255b-5p, hsa-miR-518d-5p, hsa-miR-374c-5p, hsa-miR-367-3p, hsa-miR-1260b,
hsa-miR-27a-5p, hsa-miR-5588-3p, hsa-miR-6874-5p, hsa-miR-331-3p, hsa-miR-6134, hsa-miR-6741-3p, hsa-miR-2467-3p, hsa-miR-335-3p, hsa-miR-6778-3p, hsa-miR-196a-3p, hsa-miR-597-3p, hsa-miR-548o-3p, hsa-miR-1914-3p, hsa-miR-5692b, hsa-miR-1307-3p, hsa-miR-505-3p, hsa-miR-6865-3p, hsa-miR-519a-5p, hsa-miR-525-5p, hsa-miR-129-2-3p, hsa-miR-4652-5p, hsa-miR-3160-5p, hsa-miR-182-5p, hsa-let-7d-5p, hsa-miR-30c-1-3p,
hsa-miR-7847-3p, hsa-miR-4665-5p, hsa-miR-1185-5p, hsa-miR-1245b-3p, hsa-miR-6734-3p, hsa-miR-3924, hsa-miR-653-3p, hsa-miR-328-3p, hsa-miR-627-3p, hsa-miR-4430, hsa-miR-603, hsa-miR-4494, hsa-miR-6805-5p, hsa-miR-363-5p, hsa-miR-6849-3p, hsa-miR-324-5p, hsa-miR-6792-3p, hsa-miR-6812-5p, hsa-miR-338-5p, hsa-miR-6732-3p, hsa-miR-632, hsa-miR-6836-3p, hsa-miR-4733-5p, hsa-miR-4644, hsa-miR-135a-3p,
hsa-miR-32-5p, hsa-miR-4529-5p, hsa-miR-6772-3p, hsa-miR-7705, hsa-miR-4474-3p, hsa-miR-488-3p, hsa-miR-4446-3p, hsa-miR-6860, hsa-miR-873-3p, hsa-miR-5692c, hsa-miR-4534, hsa-miR-1228-3p, hsa-miR-4259, hsa-miR-4270, hsa-miR-1251-3p, hsa-miR-95-5p, hsa-miR-6842-5p, hsa-miR-6763-3p, hsa-miR-598-5p, hsa-miR-762, hsa-miR-26a-1-3p, hsa-miR-4784, hsa-miR-6739-5p, hsa-miR-6885-3p, hsa-miR-2392,
hsa-miR-6859-5p, hsa-miR-7108-5p, hsa-miR-6840-3p, hsa-miR-615-3p, hsa-miR-1268b, hsa-miR-4537, hsa-miR-5698, hsa-miR-4766-3p, hsa-miR-6071, hsa-miR-3907, hsa-miR-6731-5p, hsa-miR-329-3p, hsa-miR-6869-5p, hsa-let-7b-5p, hsa-miR-9-5p, hsa-miR-34c-5p, hsa-miR-4325, hsa-miR-545-3p, hsa-miR-8063, hsa-miR-4762-5p, hsa-miR-103a-3p, hsa-miR-4776-5p, hsa-miR-4668-3p, hsa-miR-376c-3p, hsa-miR-6797-5p,
hsa-miR-6819-5p, hsa-miR-323b-5p, hsa-miR-519b-5p, hsa-miR-588, hsa-miR-1293, hsa-miR-582-5p, hsa-miR-3614-5p, hsa-miR-567, hsa-miR-450b-5p, hsa-miR-2355-5p, hsa-miR-371a-5p, hsa-miR-6881-3p, hsa-miR-6818-3p, hsa-miR-558, hsa-miR-190b-5p, hsa-miR-8057, hsa-miR-1199-5p, hsa-miR-6503-3p, hsa-miR-328-5p, hsa-miR-615-5p, hsa-miR-2861, hsa-miR-4520-3p, hsa-miR-6752-3p, hsa-miR-583, hsa-miR-3663-5p,
hsa-miR-943, hsa-miR-4691-5p, hsa-miR-6799-5p, hsa-miR-4513, hsa-miR-6891-5p, hsa-miR-1247-5p, hsa-miR-6791-3p, hsa-miR-130a-5p, hsa-miR-1250-3p, hsa-miR-548g-5p, hsa-miR-6816-3p, hsa-miR-222-5p, hsa-miR-424-3p, hsa-miR-620, hsa-miR-4771, hsa-miR-491-3p, hsa-miR-93-5p, hsa-miR-138-1-3p, hsa-miR-936, hsa-miR-519c-5p, hsa-miR-548s, hsa-miR-22-3p, hsa-miR-509-3-5p, hsa-miR-101-3p, hsa-miR-663a,
hsa-miR-20a-5p, hsa-miR-1255a, hsa-miR-4789-3p, hsa-miR-8065, hsa-miR-1193, hsa-miR-877-5p, hsa-miR-4775, hsa-miR-4726-3p, hsa-miR-1323, hsa-miR-608, hsa-miR-4466, hsa-miR-142-5p, hsa-miR-3671, hsa-miR-4268, hsa-miR-4423-5p, hsa-miR-599, hsa-miR-1247-3p, hsa-miR-92b-3p, hsa-miR-8062, hsa-miR-3153, hsa-miR-5699-5p, hsa-miR-548aj-5p, hsa-miR-1229-3p, hsa-miR-6851-5p, hsa-miR-8089,
hsa-miR-873-5p, hsa-miR-494-5p, hsa-miR-509-5p, hsa-miR-5696, hsa-miR-218-5p, hsa-miR-4468, hsa-miR-20b-5p, hsa-miR-7157-5p, hsa-miR-137-3p, hsa-miR-200c-3p, hsa-miR-6867-5p, hsa-miR-3129-5p, hsa-miR-6875-3p, hsa-miR-6779-5p, hsa-miR-664a-5p, hsa-miR-607, hsa-miR-4638-5p, hsa-miR-5090, hsa-miR-5186, hsa-miR-466, hsa-miR-516a-3p, hsa-miR-711, hsa-miR-215-5p, hsa-miR-30e-3p, hsa-miR-6736-3p,
hsa-miR-6788-5p, hsa-miR-1268a, hsa-miR-4633-5p, hsa-miR-1183, hsa-miR-1910-3p, hsa-miR-6864-3p, hsa-miR-4777-3p, hsa-miR-6846-5p, hsa-miR-4448, hsa-miR-6764-5p, hsa-miR-3165, hsa-miR-5010-5p, hsa-miR-8081, hsa-miR-10b-3p, hsa-miR-421, hsa-miR-4278, hsa-miR-10a-3p, hsa-miR-4717-5p, hsa-miR-4753-5p, hsa-miR-511-3p, hsa-miR-1306-5p, hsa-miR-192-5p, hsa-miR-493-5p, hsa-miR-3679-5p, hsa-miR-6747-3p,
hsa-miR-301a-3p, hsa-miR-23b-5p, hsa-miR-19b-3p, hsa-miR-6782-5p, hsa-miR-33a-5p, hsa-miR-362-3p, hsa-miR-522-5p, hsa-miR-6850-5p, hsa-miR-23b-3p, hsa-miR-7975, hsa-miR-1224-3p, hsa-miR-7113-5p, hsa-miR-30c-5p, hsa-miR-9500, hsa-miR-7159-5p, hsa-miR-410-5p, hsa-miR-4493, hsa-miR-8073, hsa-miR-4310, hsa-miR-1285-3p, hsa-miR-212-5p, hsa-miR-634, hsa-miR-631, hsa-miR-6814-5p, hsa-miR-494-3p,
hsa-miR-4327, hsa-miR-1260a, hsa-miR-6726-5p, hsa-miR-3925-3p, hsa-miR-212-3p, hsa-miR-627-5p, hsa-miR-6837-3p, hsa-miR-665, hsa-miR-7162-5p, hsa-miR-4797-5p, hsa-miR-122-5p, hsa-miR-5739, hsa-miR-8052, hsa-miR-4324, hsa-miR-4535, hsa-miR-30d-3p, hsa-miR-5192, hsa-miR-4778-5p, hsa-miR-6836-5p, hsa-miR-6780a-3p, hsa-miR-5691, hsa-miR-5001-5p, hsa-miR-106a-5p, hsa-miR-6758-5p, hsa-miR-6515-3p,
hsa-miR-3187-3p, hsa-miR-340-5p, hsa-miR-6752-5p, hsa-miR-129-1-3p, hsa-miR-940, hsa-miR-6514-3p, hsa-miR-6894-5p, hsa-miR-6803-5p, hsa-miR-34a-5p, hsa-miR-3189-5p, hsa-miR-4716-5p, hsa-miR-3613-3p, hsa-miR-6866-5p, hsa-miR-6790-5p, hsa-miR-200a-3p, hsa-miR-4695-5p, hsa-miR-1249-5p, hsa-miR-4768-3p, hsa-miR-523-5p, hsa-miR-8058, hsa-miR-340-3p, hsa-miR-7114-5p, hsa-miR-3142, hsa-miR-6512-3p, hsa-miR-4781-3p,
hsa-miR-6766-5p, hsa-miR-6789-5p, hsa-miR-6789-3p, hsa-miR-6748-3p, hsa-miR-4436a, hsa-miR-6760-5p, hsa-miR-106b-3p, hsa-miR-1908-5p, hsa-miR-4678, hsa-miR-6715a-3p, hsa-miR-409-3p, hsa-miR-4772-3p, hsa-miR-6089, hsa-miR-221-5p, hsa-miR-5011-5p, hsa-miR-892b, hsa-miR-1305, hsa-miR-4435, hsa-miR-185-5p, hsa-miR-4735-5p, hsa-miR-3664-5p, hsa-miR-6780b-3p, hsa-miR-4524a-3p, hsa-miR-6124, hsa-miR-155-5p,
hsa-miR-4712-3p, hsa-miR-5585-3p, hsa-miR-7156-3p, hsa-miR-7111-3p, hsa-miR-661, hsa-miR-3689a-3p, hsa-miR-1278, hsa-miR-153-3p, hsa-miR-342-5p, hsa-miR-6079, hsa-miR-324-3p, hsa-miR-143-5p, hsa-miR-1226-5p, hsa-miR-6516-5p, hsa-miR-412-3p, hsa-miR-3144-5p, hsa-miR-6794-3p, hsa-miR-5189-5p, hsa-miR-4796-3p, hsa-miR-148b-3p, hsa-miR-6885-5p, hsa-miR-186-3p, hsa-miR-7106-5p, hsa-miR-7856-5p, hsa-miR-8078,
hsa-miR-124-3p, hsa-miR-297, hsa-miR-205-3p, hsa-miR-4303, hsa-miR-3936, hsa-miR-5692a, hsa-miR-4651, hsa-miR-4514, hsa-miR-6890-3p, hsa-miR-4684-5p, hsa-miR-4758-3p, hsa-miR-526b-5p, hsa-miR-4667-5p, hsa-miR-4420, hsa-miR-4999-5p, hsa-miR-3170, hsa-miR-645, hsa-miR-4267, hsa-miR-892c-3p, hsa-miR-571, hsa-miR-3692-5p, hsa-miR-23a-5p, hsa-miR-548f-5p, hsa-miR-1227-3p, hsa-miR-98-5p,
hsa-miR-4707-5p, hsa-miR-499a-5p, hsa-miR-506-3p, hsa-miR-6843-3p, hsa-miR-6086, hsa-miR-6828-3p, hsa-miR-149-3p, hsa-miR-3605-5p, hsa-miR-5587-3p, hsa-miR-4252, hsa-miR-4683, hsa-miR-3173-3p, hsa-miR-1286, hsa-miR-5000-3p, hsa-miR-3157-3p, hsa-miR-1184, hsa-miR-6883-5p, hsa-miR-4300, hsa-miR-4458, hsa-miR-548c-3p, hsa-miR-574-5p, hsa-miR-3190-5p, hsa-miR-1288-5p, hsa-miR-625-3p, hsa-miR-938,
hsa-miR-203a-5p, hsa-miR-519d-3p, hsa-miR-524-3p, hsa-miR-3529-5p, hsa-miR-548x-5p, hsa-miR-6132, hsa-miR-4661-3p, hsa-miR-6882-3p, hsa-miR-6848-5p, hsa-miR-6837-5p, hsa-miR-767-5p, hsa-miR-6808-5p, hsa-miR-6895-3p, hsa-miR-4677-3p, hsa-miR-30b-3p, hsa-miR-1288-3p, hsa-miR-2054, hsa-miR-4418, hsa-miR-6775-5p, hsa-miR-3174, hsa-miR-6501-3p, hsa-miR-4254, hsa-miR-874-3p, hsa-miR-1273h-5p, hsa-miR-7111-5p,
hsa-miR-8085, hsa-miR-7703, hsa-miR-200b-3p, hsa-miR-508-5p, hsa-miR-4262, hsa-miR-1827, hsa-miR-3680-3p, hsa-miR-8055, hsa-miR-1909-3p, hsa-miR-3659, hsa-miR-4643, hsa-miR-1470, hsa-miR-4722-5p, hsa-miR-383-3p, hsa-miR-218-2-3p, hsa-miR-152-5p, hsa-miR-4778-3p, hsa-miR-100-5p, hsa-miR-4768-5p, hsa-miR-6809-3p, hsa-miR-433-5p, hsa-miR-6738-5p, hsa-miR-1976, hsa-miR-193a-3p, hsa-miR-877-3p,
hsa-miR-6511a-5p, hsa-miR-1266-3p, hsa-miR-510-3p, hsa-miR-606, hsa-miR-146b-5p, hsa-miR-33a-3p, hsa-miR-589-5p, hsa-miR-4795-5p, hsa-miR-625-5p, hsa-miR-4487, hsa-miR-3150b-3p, hsa-miR-6871-5p, hsa-miR-4635, hsa-miR-499b-5p, hsa-miR-4662b, hsa-miR-92a-3p, hsa-miR-650, hsa-miR-9-3p, hsa-miR-4642, hsa-miR-376a-3p, hsa-miR-4515, hsa-miR-4462, hsa-miR-223-5p, hsa-miR-6884-3p, hsa-miR-5188,
hsa-miR-4793-3p, hsa-miR-4658, hsa-miR-513a-5p, hsa-miR-518e-5p, hsa-miR-6835-5p, hsa-miR-525-3p, hsa-miR-4729, hsa-miR-6733-5p, hsa-miR-181b-3p, hsa-miR-181b-5p, hsa-miR-4755-3p, hsa-miR-302f, hsa-miR-7-5p, hsa-miR-25-5p, hsa-miR-488-5p, hsa-miR-6855-3p, hsa-miR-4723-5p, hsa-miR-3200-5p, hsa-miR-320d, hsa-miR-6880-5p, hsa-miR-3122, hsa-miR-122-3p, hsa-miR-1197, hsa-miR-381-3p, hsa-miR-655-3p,
hsa-miR-6504-3p, hsa-miR-4703-5p, hsa-miR-4260, hsa-miR-4441, hsa-miR-5010-3p, hsa-miR-5680, hsa-miR-197-3p, hsa-miR-6734-5p, hsa-miR-3199, hsa-miR-920, hsa-miR-149-5p, hsa-miR-3148, hsa-miR-2113, hsa-miR-937-5p, hsa-miR-455-3p, hsa-miR-4794, hsa-miR-3652, hsa-miR-26a-2-3p, hsa-miR-216a-3p, hsa-miR-6829-3p, hsa-miR-429, hsa-miR-3942-5p, hsa-miR-21-5p, hsa-miR-5584-5p, hsa-miR-6881-5p,
hsa-miR-193b-5p, hsa-miR-214-5p, hsa-miR-372-5p, hsa-miR-6833-5p, hsa-miR-3135b, hsa-miR-377-5p, hsa-miR-1231, hsa-miR-4253, hsa-miR-556-5p, hsa-miR-586, hsa-miR-671-3p, hsa-miR-4773, hsa-miR-4280, hsa-miR-7853-5p
